CELE Y69H2.3
Caenorhabditis elegans, WormEnrichr library PPI Hubs BioGRID 2018

Set type: interaction partners of the named gene

Genes (13):
abu-11, abu-14, abu-15, apc-11, arrd-8, crim-1, gip-1, idpb-4, ima-3, lin-36, pqn-71, rps-15, Y65B4A.7
